Relations of Homo sapiens ADAMTS13 in curated interaction databases, through Pathway Commons

ADAMTS13 interacts with AGGF1 (BioGRID) [PMID 33961781]; ALDH18A1 (BioGRID) [PMID 33961781]; ARMCX3 (BioGRID) [PMID 33961781]; B3GLCT (BioGRID) [PMID 33961781]; C2CD4B (BioGRID) [PMID 33961781]; CELSR1 (BioGRID) [PMID 33961781]; CELSR2 (BioGRID) [PMID 33961781]; CELSR3 (HPRD) [PMID 12421765]; DICER1 (BioGRID) [PMID 33961781]; F8 (IntAct/DIP) [PMID 18492805]; FAT3 (BioGRID) [PMID 33961781]; FAT4 (BioGRID) [PMID 33961781]; FREM2 (BioGRID) [PMID 33961781]; FZD3 (BioGRID) [PMID 33961781]; HERC1 (BioGRID) [PMID 33961781]; KIAA0232 (BioGRID) [PMID 33961781]; KLHL8 (BioGRID) [PMID 33961781]; MACF1 (BioGRID) [PMID 33961781]; PALS1 (BioGRID) [PMID 33961781]; PASK (BioGRID) [PMID 33961781]; PCDH7 (BioGRID) [PMID 33961781]; PDGFC (BioGRID) [PMID 33961781]; SMTNL1 (BioGRID) [PMID 33961781]; TARBP2 (BioGRID) [PMID 33961781]; TCF25 (BioGRID) [PMID 33961781].
ADAMTS13 interacts with VWF (IntAct/DIP/HPRD) [PMID 15824096, 16221672, 18492805, 25512528]; ZNF496 (BioGRID) [PMID 33961781].